Cell type: Macrophage, Intrahepatic cholangio
Species: Homo sapiens
Database: CellMarker 2.0
Cell Ontology: CL:0000235
Papers: Identification of Four Immune Subtypes Characterized by Distinct Composition and Functions of Tumor Microenvironment in Intrahepatic Cholangiocarcinoma. Hepatology (Baltimore, Md.) 2019 (PMID 31875970)
Tissue: Intrahepatic cholangio
Condition: normal

Marker genes (1):
- CD68 (CD68 molecule): experiment (PMID 31875970)
